Abnormal Glial Cell Physiology MP:0003690
Mus musculus, Enrichr library MGI Mammalian Phenotype Level 4 2024

Set type: genes associated with a phenotype
Resource: http://www.informatics.jax.org/

Genes (14):
Ccr5 Yap1 H3c10 Hepacam Cyp4v3 Clcn2 Lgi4 Ndrg2 Tlr4 Mlc1 Tlr2 Aqp4 Nap1l1 Cacna2d2
